Organism: Saccharomyces cerevisiae S288C
Source: Saccharomyces Genome Database phenotype annotations

Genes whose perturbation gives this phenotype (1):
- FPS1 (Fps1p): null, systematic mutation set, low pH (ph 4.5) PMID:17620418

Phenotype: resistance to chemicals: increased (acetate)
Parent terms: is a resistance to chemicals: increased
